Organism: Homo sapiens
Source: Harmonizome dataset DisGeNET Gene-Disease Associations
Set type: disease
Association: gene-disease associations curated from genetic association studies
Measurement: genetic association by data aggregation from genome-wide association and other genetic association studies

Genes (21):
- CALR (calreticulin)
- CAT (catalase)
- CNGB1 (cyclic nucleotide gated channel subunit beta 1)
- CRP (C-reactive protein)
- CYLC2 (cylicin 2)
- DECR1 (2,4-dienoyl-CoA reductase 1)
- GGTLC1 (gamma-glutamyltransferase light chain 1)
- GPT (glutamic--pyruvic transaminase)
- HLA-DQB1 (major histocompatibility complex, class II, DQ beta 1)
- HLA-DRB1 (major histocompatibility complex, class II, DR beta 1)
- HMOX1 (heme oxygenase 1)
- HSPA4 (heat shock protein family A (Hsp70) member 4)
- LEPR (leptin receptor)
- LOC102724197 (inactive glutathione hydrolase 2)
- MAK16 (MAK16 homolog)
- MPO (myeloperoxidase)
- NFE2L2 (NFE2 like bZIP transcription factor 2)
- RPL23A (ribosomal protein L23a)
- SCO1 (synthesis of cytochrome C oxidase 1)
- SOD1 (superoxide dismutase 1)
- TGFB1 (transforming growth factor beta 1)

Gene set: Liver Abscess, Amebic
Link: https://www.disgenet.org/browser/0/1/0/C0023886
